Organism: Homo sapiens
Source: ChEA3 tissue library, ovary
Content: genes co-expressed with the factor in samples of this tissue

Co-expressed genes (300):
ASMT, RP11-77K12.7, MTND5P27, AL356585.1, AL356585.2, TRIM63, OR7E111P, OR4A48P, GPR101, C1DP4, RPS10P20, RPAP1, ENPP7P12, MTND1P8, RP11-486O13.3, MEIG1, AZU1P1, IGLL3P, IGHV3-25, RP11-369G6.2, PGAM1P12, RPL12P30, RP11-312J18.5, AC000374.1, TRAF6P1,
CFAP144P2, NDUFAF4P1, RP11-341G5.2, RP11-46B11.2, PRDX2P2, RPL7AP73, RP11-485M7.1, RP11-490H24.5, CTD-2102P23.1, PGAM1P9, AL365273.1, BNIP3P27, FAM9A, PLA2G2C, GEMIN8P4, PGAM1P10, RP11-446E24.4, SIRPD, DDX11L9, BNIP3P37, HNRNPA1P53, RP11-52B19.10, RP11-124D2.7, GCNT1P1, CARM1LP,
RP1-95L4.2, RP11-757G14.3, PHB1P5, GNPDA2, AC010240.2, TREH, RP11-1G11.2, CARD8, RP11-474D14.2, RP11-456J20.1, RP11-570L14.1, GAPDHP47, RP11-386M24.4, RP11-464D20.2, RP11-455G16.1, CELP, GAPDHP70, RP3-347M6.2, RP11-1099M24.7, MYL4, RP11-325E14.5, RP11-113A11.1, MTCO1P18, MDS2, FAM8A6P,
LL0XNC01-116E7.5, ABHD1, MAP1LC3BP1, CBX1P2, CAV3, NUDT7, MTCO1P11, RP11-409C19.2, KBTBD12, PNLIPP1, MTHFD2P1, RP13-582O9.6, ZNF705D, ZNF418, CDHR3, RP11-229P13.27, PTMAP4, TBC1D3, RP11-631M6.2, LL0XNC01-16G2.1, KLF4P1, TTF1, GAPDHP55, SIRT2, AC092798.2,
SUCLG2P4, KARS1P3, RP13-75G22.1, C9orf78, FTLP14, RP11-145E5.5, RP11-686D22.7, AC067945.3, CTD-2248H3.1, RP11-381E24.1, RP11-480I12.9, TBX19, PGAM1P6, TBL1Y, ATF4P3, GAPDHP38, RP11-603B24.1, RBM28, TEX9, POLR3GP1, GOT2, FABP5P11, NDE1P2, RP11-655B23.1, VSX1,
RPL5P13, RP3-375P9.2, YBX1P10, AHCYP7, RP11-163E9.2, USP17L15, RP11-797H7.1, TGFBR3, RP11-791G16.2, TMEM143, ASB11, RWDD4P2, CFAP73, TMEM80, CKS1BP6, KCNK17, AL135791.1, RP11-266I3.1, GABRB2, GGT8P, ZNF660, GOT2P2, TBC1D3C, SLC60A2P1, MPZ,
ANKRD7, AC006116.27, RP11-192C21.1, POFUT4, RP11-341N2.5, ZBTB8OSP2, RGS13, CLEC14A, RP11-1415C14.4, USP17L19, RP11-249L21.4, HMGCLL1, RP11-267J23.4, SPIN2A, COG7, RP11-678L1.1, UBE2MP1, ELOCP33, DLGAP1, RP11-134E15.2, TAS2R64P, PDSS1P1, TRAPPC6B, MACIR, BPIFB4,
VSIG1, STX16-NPEPL1, SERBP1P5, AP000357.4, KCTD11, NAV3, RP11-126O22.9, DNAJC30, TMPRSS7, TMCO5B, HACL1, GBA1LP, CH17-60O17.11, IGHVII-44-2D, PABPC1P1, RAPGEF2, SPAG8, ATAT1, RP11-10L12.2, TRIM21, TAF3, CTD-3006G17.2, NOL6, ZBTB3, PITPNM2,
DCAF1, PKNOX2, LRRC63, FER, MECOM, TTLL9, KCNA7, SLC4A5, ZMAT1, USB1, CACNA1E, NALCN, SLC7A9, ANXA2R, NUDT22, RP11-321N4.5, KIAA0408, TLK1, PGA3, RP11-788M5.3, ALDH5A1, VXN, RP11-63K6.1, SOWAHD, HSP90AB4P,
MYL6P5, TSLIG1, HMGA2, TATDN1P1, LINC00680, AC016894.1, TEX47, CYP2C19, SMIM21, KIF2B, PATZ1, FNIP2, MLLT6, SLC37A1, LYPD5, POM121L14P, MDGA1, SURF4, BDH2P1, GPC2, PXDC1, CH507-9B2.4, SLC2A3P1, GOT2P3, ZC3H12D,
RP11-322E11.1, CTC-232P5.4, BCRP2, AK8, ATXN7L1, C20orf96, ASPRV1, NUP160, ZNF277, LST1, C6orf141, ERLEC1P1, GTF2IP11, BAIAP2L1, RP11-275F13.3, RP11-471B18.1, CRTC3, VPS35L, ZNF575, KLHL35, RP11-136C24.3, KRT18P63, ARHGAP35, GDPD1, SGPP2,
MEIS2, PTTG2, KCTD9P5, IGHV1OR15-9, CCR4, SPPL2B, MCM6, EPHA7, TLE1, HSD11B1L, AL358113.1, TAS2R20, ZNF613, RP11-315D13.1, FAM177A1, CTAGE3P, RXYLT1, TEX14, GOLGA6L5P, GRK4, BEAN1, UCP3, ZNF574, SAFB, ADGRB3

Transcription factor: TAL1 (TAL bHLH transcription factor 1, erythroid differentiation factor)
